Organism: Homo sapiens
Source: Enrichr library Rummagene transcription factors
Set type: gene sets mined from supplementary tables of open-access papers
Resource: https://rummagene.com/

Genes (15):
- BAZ2B (bromodomain adjacent to zinc finger domain 2B)
- CUZD1 (CUB and zona pellucida like domains 1)
- DOCK4 (dedicator of cytokinesis 4)
- E2F3 (E2F transcription factor 3)
- INHBA (inhibin subunit beta A)
- MAP2K5 (mitogen-activated protein kinase kinase 5)
- MEF2C (myocyte enhancer factor 2C)
- NEDD9 (neural precursor cell expressed, developmentally down-regulated 9)
- NREP (neuronal regeneration related protein)
- PELI1 (pellino E3 ubiquitin protein ligase 1)
- PLXNB1 (plexin B1)
- SRP19 (signal recognition particle 19)
- STK38L (serine/threonine kinase 38 like)
- TRIB2 (tribbles pseudokinase 2)
- ZC4H2 (zinc finger C4H2-type containing)

Gene list: PMC3251580-pone.0029396.s002.xls-Self Constructed pathways-SOX4 SOX4
Study: PMC3251580
